Cell type: Glial cell, Brain
Species: Homo sapiens
Database: CellMarker 2.0
Cell Ontology: CL:0000125
Papers: c-fos protein-like immunoreactivity in cultured human glial cells. Neuroscience research 1990 (PMID 2175869) | Identification of Embryonic Neural Plate Border Stem Cells and Their Generation by Direct Reprogramming from Adult Human Blood Cells. Cell stem cell 2019 (PMID 30581079) | Postmortem evidence of brain inflammatory markers in bipolar disorder: a systematic review. Molecular psychiatry 2019 (PMID 31249382) | Surveying brain tumor heterogeneity by single-cell RNA-sequencing of multi-sector biopsies. National science review 2020 (PMID 34692159)
Tissue: Brain
Condition: normal

Marker genes (8):
- GFAP (glial fibrillary acidic protein): experiment (PMID 2175869, 30581079)
- GFAP43: experiment (PMID 31249382)
- VIMENTIN: experiment (PMID 30581079)
- SLC1A3 (solute carrier family 1 member 3): reported as GLAST; experiment (PMID 30581079)
- S100A1 (S100 calcium binding protein A1): reported as S100; experiment (PMID 2175869)
- MOG (myelin oligodendrocyte glycoprotein): experiment (PMID 34692159)
- GFAP41: experiment (PMID 31249382)
- ITGAM (integrin subunit alpha M): reported as CD11B; experiment (PMID 31249382)
